Organism: Homo sapiens
Source: Harmonizome dataset COMPARTMENTS Text-mining Protein Localization Evidence Scores
Set type: cellular component
Association: protein-cellular component associations from automated text-mining of biomedical literature
Measurement: association by text-mining

Genes (449):
LAMP1 LAMP2 ACP3 DNAH8 CTSD PPA1 CTSS GUSB CTSB ATP12A ATP4A NLRX1 ACP2 ATP11A SLC17A5 MGAM WIPI1 CTNS ATG5 CLN3 HGSNAT CD63 ATG3 GLB1 APOL1
TMEM192 SCARB2 ATG4B VMP1 CTSL GABARAP ATP6V0A1 BECN1 ATG16L1 PIK3C3 VPS39 MTOR GBA1 M6PR MCOLN1 TFEB PCK2 PCK1 VPS16 LMBRD1 ALPG ATG12 ALPL ALPP NPC1
RILP VTI1B NSF CAT FTH1 EEA1 SIDT2 VPS18 SMPD1 CD164 MAP4 ATG7 TBC1D14 VIPAS39 SQSTM1 GLMP ULK1 FTL CASP3 ZFYVE1 GSR VPS41 HSPA4 IRGM VPS11
MAP1LC3B MAPT ABCC3 HSPA1B STX17 BAX VPS8 IGF2R MAP2 CCZ1 CCZ1B RRAGC ENTPD4 VAMP8 VPS33A CALCOCO2 EGOT DOLPP1 FIG4 ASAH1 TPCN1 YKT6 HEXD SLC66A1 ATP13A2
PGRMC1 COL18A1 TP53INP2 GAA HSPA8 FAM220A VPS33B MAP1LC3C TFRC IGSF9 GABARAPL2 ABCB9 DECR1 ATG4A NAGA VAMP7 ENGASE PFKM HSPA1A ATP6V0A2 LYZ NBR1 FYCO1 ZBTB25 GSTA3
GSTA4 GSTA2 RB1CC1 GSTA1 WIPI2 GM2A SOS1 PLA2G1B NEU2 LAMP3 MFSD8 SBF2 PRF1 SCAMP3 GPR137B A4GALT GIPC1 LAMP5 ATP6V0C AP3B1 PLEKHM2 TP53 SOD2 MRPS7 UGP2
HPR DNASE2 ATG14 NPC2 RAB32 SLC28A3 ATP6V1G1 ITGA2 CYB561A3 EDA NDUFAB1 TCIRG1 ATP6V0B RRAGD ALB CARD17P LMBR1L SLC29A3 PACS2 NAPA FHIP1B TPK1 CYTH1 ACHE ERH
VAC14 FBP1 SOS2 GPX5 STX7 GPX4 MAP1LC3A MAN2B1 GPX1 MT2A AP3B2 HOOK1 LYST GSTM2 SCP2 CYP2E1 ALDOC ALDOB CALM2 CALM3 CALM1 CD4 TFDP1 VPS45 INS
ANXA5 NEU3 TF LAMTOR3 P4HTM NT5E ATP6V0A4 SYT7 SMPX TPD52 SLC15A4 BAG3 HPS1 CTSE TCTA RUNDC3A KIF25 MGAT2 ATG4C LGALS8 MLST8 BAG1 SCGB1D1 CDC42EP4 NSDHL
TP53INP1 IDUA LCN8 ARL6IP5 SLC29A1 CASP8 PKLR DNAH3 TBC1D5 RNF19B PISD SLC11A2 TPP1 CDC16 SVIP TPCN2 MT3 SNX1 MTMR2 RAB34 SLC6A16 SLC11A1 HSPB8 CLEC16A RPL28
MTM1 SLC6A9 TNFSF10 MTMR3 CASP9 UVRAG AKT1 LALBA PKM LAMTOR1 PIK3R4 UBA3 MEAF6 SLC6A13 CTSC ATP5MC2 SKAP2 AADACL3 ATP5MC1 CPNE1 SLC29A2 G6PD SLC6A12 CLN5 SLC15A3
ATG4D HOOK2 MYO1E APEH RPTOR HSPBP1 MYO1C SLC38A2 ELANE MDH1 RNPEP SLC29A4 ABCC10 NVL BCHE KRT83 SLC6A14 SLC26A2 NTPCR HAND2 NET1 PIKFYVE STK16 LAMTOR2 SLC6A18
MAP4K3 HSP90AA1 ATP5MC3 CEL PSIP1 INTS1 TYR PLEKHF1 CTSA ZFYVE26 SYTL1 CTSG AZU1 PLD1 MPO PLS1 SH2D3A GPR143 CD1B STOM SYT3 DYSF BPI FLOT1 PLD2
BBS2 MYO1B PRKD3 DAPK1 MALT1 RAB27A MYO1A BNIP1 EPCAM SLC6A20 SH3GLB1 SLC6A17 RNF6 PPP3R2 HLA-E ATG10 GFER SLC6A15 SLC6A11 SLC6A5 SYNPO2 RPL18 CR1 SLC6A8 AQP8
NEGR1 APOBEC3A TPM3 POLR3GL RAPGEF1 AGK VAMP2 AKAP5 PAH PI3 GABARAPL1 VAMP3 PRKD1 BNIP2 EIF4EBP1 PRRC2A DHRS9 OFD1 HPGDS PLA2G5 SLC6A3 SYT1 PFN4 GYG1 ARF6
SLC6A19 NUPR1 RALB PFN2 VPS29 PFN1 PAPSS1 SLC2A5 SMR3B CD68 MAP1A TOM1 CAMKK2 SLC6A6 SNCA STAG2 SNAP25 ITGAM SNAPIN DAP TG YBX3 RHEB FADD ARL8B
CTSH SH2D3C LOX SLC25A6 PGPEP1 PRDX6 ASS1 CIDEB OPTN PRTN3 SPHK2 ARL5B PPT1 AQP7 INPP5E SIAE HPS6 RHOA CSN1S1 SLC49A4 SELP WNT10A BDP1 TM4SF5 BLOC1S6
OMG GH2 MAPRE1 MRS2 NAGLU KIR2DL3 MGAT4C CTRB1 LAPTM5 ATP8A1 AQP1 PAOX GLG1 ALDOA G6PC1 CYB5R3 NTRK1 PRDX2 MIR31 KCNMA1 RRAGB MYL1 CYP20A1 TP63

Set: vacuolar membrane
The lipid bilayer surrounding the vacuole and separating its contents from the cytoplasm of the cell. (Gene Ontology, GO_0005774)
